# Severe global developmental delay

Organism: Homo sapiens
Source: Enrichr library DisGeNET
Set type: genes associated with a disease
Resource: https://www.disgenet.org

Genes (57):
ACO2, ACOX1, ADSL, ARX, ASXL3, BUB1B, CASK, CTNND2, DPM1, DYM, DYRK1A, EIF2S3, EMG1, ERCC1, ERCC2, ERCC5, ERCC6, FGFR3, FIG4, GLUL, GNPTAB, KCNJ6, LAMB1, LIAS, MECP2,
NEXMIF, NIN, NTRK2, PEX1, PEX10, PEX11B, PEX12, PEX13, PEX14, PEX16, PEX19, PEX2, PEX26, PEX3, PEX5, PEX6, PIGN, POMGNT1, RAB3GAP2, RNASEH2A, RNASEH2C, RPS6KA3, SEMA5A, SLC16A2, SLC25A19,
SLC9A6, STAMBP, STXBP1, TBR1, TSEN54, VPS11, ZNF335
